lipopolysaccharide transport
Sus scrofa, Gene Ontology annotations

The directed movement of lipopolysaccharides into, out of or within a cell, or between cells, by means of some agent such as a transporter or pore. A lipopolysaccharide is any of a group of related, structurally complex components of the outer membrane of Gram-negative bacteria. Lipopolysaccharides consist three covalently linked regions, lipid A, core oligosaccharide, and an O side chain. Lipid A is responsible for the toxicity of the lipopolysaccharide.

Identifier: GO:0015920
Synonyms: LPS transport
Parent terms: is a lipid transport; is a carbohydrate derivative transport
Aspect: biological process
Evidence codes: IEA electronic annotation

Genes annotated directly (2):
- LBP (lipopolysaccharide binding protein): involved in, IEA
- SCARB1 (scavenger receptor class B member 1): involved in, IEA
